Organism: Homo sapiens
Source: GenCC gene-disease validity submissions

Genes (1):
- PIGB (phosphatidylinositol glycan anchor biosynthesis class B): moderate (autosomal recessive, Ambry Genetics); moderate (autosomal recessive, ClinGen) PMID:8861954 PMID:31256876; strong (autosomal recessive, Labcorp Genetics (formerly Invitae)) PMID:22228761 PMID:28991257; strong (autosomal recessive, PanelApp Australia) PMID:31256876; 1 more

Disease: developmental and epileptic encephalopathy, 80
Identifier: MONDO:0032822
